Disease: congenital diarrhea 6
Species: Xenopus laevis
Database: Alliance of Genome Resources disease annotations
Description: A congenital diarrhea characterized by mild, early-onset chronic diarrhea that has material basis in heterozygous mutation in the GUCY2C gene on chromosome 12p12.
Identifier: DOID:0060780
Synonyms: chronic diarrhea due to guanylate cyclase 2C overactivity; chronic diarrhoea due to guanylate cyclase 2C overactivity; congenital diarrhoea 6; DIAR6; diarrhea 6
Parent terms: is a autosomal dominant disease; is a congenital diarrhea
Evidence codes: IEA electronic annotation

Associated genes (2):
- gucy2c.L (guanylate cyclase 2C L homeolog): implicated via orthology, IEA based on GUCY2C (Hsa)
- gucy2c.S (guanylate cyclase 2C S homeolog): implicated via orthology, IEA based on GUCY2C (Hsa)
